GO term: ATPase-coupled transmembrane transporter activity
Species: Xenopus laevis
Database: Gene Ontology annotations
Description: Primary active transporter of a solute across a membrane, via the reaction: ATP + H2O = ADP + phosphate, to directly drive the transport of a substance across a membrane. The transport protein may be transiently phosphorylated (P-type transporters), or not (ABC-type transporters and other families of transporters). Primary active transport occurs up the solute's concentration gradient and is driven by a primary energy source.
Identifier: GO:0042626
Synonyms: ATP-coupled transmembrane transporter activity; ATP-dependent transmembrane transporter activity; ATPase activity, coupled to transmembrane movement of substances
Parent terms: is a primary active transmembrane transporter activity; is a ATP-dependent activity
Child terms with annotated genes: ATPase-coupled monoatomic cation transmembrane transporter activity (68); ATPase-coupled ion transmembrane transporter activity (37); P-type transmembrane transporter activity (32); ABC-type transporter activity (38)
Aspect: molecular function
Evidence codes: IEA electronic annotation

Genes annotated directly (3):
- abcd3.S (ATP binding cassette subfamily D member 3 S homeolog): enables, IEA
- abcc4.L (ATP binding cassette subfamily C member 4 L homeolog): enables, IEA
- abcb9.L (ATP binding cassette subfamily B member 9 L homeolog): enables, IEA

Further genes annotated to more specific terms (104):
abca1.S, abca12.S, abca2.L, abca3.L, abca3.S, abca4.L, abca5.L, abca5.S, abca8.L, abcb1.L, abcb11.2.S, abcb6.L, abcb7.L, abcb8.L, abcc1.L, abcc10.L, abcc13.L, abcc2.L, abcc3.L, abcc5.L, abcc6.L, abcd1.L, abcd1.S, abcd2.L, abcd2.S,
abcg1.L, abcg2.L, abcg2.S, atp12a.L, atp12a.S, atp13a1.L, atp13a2.L, atp13a4.L, atp13a4.S, atp13a5l.2.L, atp13a5l.3.L, atp13al.L, atp13al.S, atp1a1.L, atp1a1.S, atp1a2.L, atp1a2.S, atp1a3.L, atp1a3.S, atp2a1.S, atp2a2.S, atp2a3.L, atp2a3.S, atp2b1.S, atp2b2.L,
atp2b2.S, atp2b3.S, atp2b4.S, atp2c1.L, atp2c1.S, atp2c2.L, atp2c2.S, atp4a.S, atp6v0a1.L, atp6v0a1.S, atp6v0a2.L, atp6v0a4.L, atp6v0b.L, atp6v0b.S, atp6v0c.L, atp6v0c.S, atp6v0d1.L, atp6v0d2.L, atp6v0e1.L, atp6v0e1.S, atp6v0e2.S, atp6v1a.L, atp6v1a.S, atp6v1al.L, atp6v1b1.L,
atp6v1b2.L, atp6v1b2.S, atp6v1c1.L, atp6v1c1.S, atp6v1c2.L, atp6v1c2.S, atp6v1d.L, atp6v1d.S, atp6v1e1.L, atp6v1e1.S, atp6v1f.L, atp6v1f.S, atp6v1g1.S, atp6v1g2.L, atp6v1g2.S, atp6v1g3.L, atp6v1g3.S, atp6v1h.L, atp6v1h.S, atp7a.L, atp7b.L, cftr.L, cftr.S, ralbp1.L, ralbp1.S,
sat2.L, tap1.L, tap2.L, tcirg1.L
